microRNA set: USP32
Species: Homo sapiens
Database: miEAA, NPInter mature

microRNAs (48):
hsa-miR-106a-3p, hsa-miR-106b-3p, hsa-miR-1264, hsa-miR-129-1-3p, hsa-miR-129-2-3p, hsa-miR-130a-3p, hsa-miR-130b-3p, hsa-miR-138-2-3p, hsa-miR-142-3p, hsa-miR-17-3p, hsa-miR-19a-3p, hsa-miR-19b-1-5p, hsa-miR-20a-3p, hsa-miR-20b-3p, hsa-miR-2113, hsa-miR-2117, hsa-miR-218-1-3p, hsa-miR-301a-3p, hsa-miR-301b-3p, hsa-miR-302a-3p, hsa-miR-30a-3p, hsa-miR-30d-3p, hsa-miR-30e-3p, hsa-miR-3127-5p, hsa-miR-3133,
hsa-miR-3143, hsa-miR-3163, hsa-miR-3666, hsa-miR-4273, hsa-miR-4276, hsa-miR-4295, hsa-miR-449b-3p, hsa-miR-454-3p, hsa-miR-516a-3p, hsa-miR-516b-3p, hsa-miR-519a-3p, hsa-miR-519b-3p, hsa-miR-519c-3p, hsa-miR-519d-3p, hsa-miR-526b-3p, hsa-miR-548d-3p, hsa-miR-561-3p, hsa-miR-579-3p, hsa-miR-590-3p, hsa-miR-606, hsa-miR-636, hsa-miR-93-3p, hsa-miR-938
